Organism: Homo sapiens
Source: Probes & Drugs

Targets (4):
- HTT (huntingtin): biochemical pActivity 6.25
- RORC (RAR related orphan receptor C): biochemical pActivity 4.93
- HPGD (15-hydroxyprostaglandin dehydrogenase): biochemical pActivity 4.75
- PTPN11 (protein tyrosine phosphatase non-receptor type 11): biochemical pActivity 5.35

Compound: PD229901
